regulation of chromosome segregation
Bos taurus, Gene Ontology annotations

Any process that modulates the frequency, rate or extent of chromosome segregation, the process in which genetic material, in the form of chromosomes, is organized and then physically separated and apportioned to two or more sets.

Identifier: GO:0051983
Parent terms: is a regulation of cell cycle process
Regulates: regulates chromosome segregation
Child terms with annotated genes: regulation of sister chromatid segregation (54); positive regulation of chromosome segregation (11); negative regulation of chromosome segregation (22); regulation of homologous chromosome segregation (2); regulation of chromosome separation (47)
Aspect: biological process
Evidence codes: IEA electronic annotation; ISS sequence or structural similarity

Genes annotated directly (2):
- BUB3 (BUB3 mitotic checkpoint protein): involved in, ISS
- KIF2B (kinesin family member 2B): involved in, ISS

Genes annotated directly: involved in, IEA (4):
BUB1 KIF2C PUM1 PUM2

Further genes annotated to more specific terms (62):
RAD21 CUL3 ZWINT TPR ANAPC4 KAT2B CDC20 TRIP13 BIRC5 HORMAD1 SMC2 CDC23 SMC4 DYNC1LI1 A0A3Q1M862 LCMT1 PRP4K AURKB CDC27 CDK1 ANAPC7 CSNK2A2 GEN1 LOC780876 ANAPC11
BUB1B TTK CSNK2A1 NEK6 ANAPC5 ANAPC15 ZWILCH CENPE XRCC3 PLK1 MOS SPDL1 UBE2C NDC80 LOC101904477 SIRT2 HASPIN FBXO5 IHO1 RB1 A0ACM8Q8X2 RAD18 RIOK2 NCAPG RMI2
NSMCE2 TEX14 ANAPC2 SKA1 HECW2 MAPK15 KNTC1 KAT5 NCAPG2 ZW10 SKA3 MAD1L1
